Organism: Homo sapiens
Source: Rat Genome Database disease ontology annotations
Evidence codes: IAGP association of genotype and phenotype

Genes annotated directly (1):
- PIGN (phosphatidylinositol glycan anchor biosynthesis class N): IAGP from ClinVar PMID:25741868

Disease: Bronchogenic Cyst
A usually spherical cyst, arising as an embryonic out-pouching of the foregut or trachea. It is generally found in the mediastinum or lung and is usually asymptomatic unless it becomes infected.
Identifier: DOID:9007363
Synonyms: Bronchial Cyst; Bronchial Cysts; Bronchogenic Cysts
Parent terms: is a bronchial disease; is a Cysts; is a Respiratory System Abnormalities
